# glutamate-cysteine ligase complex

Organism: Rattus norvegicus
Source: Gene Ontology annotations
Aspect: cellular component
Evidence codes: IBA biological aspect of ancestor; IDA direct assay; IEA electronic annotation; ISO sequence orthology

An enzyme complex that catalyzes the ligation of L-glutamate to L-cysteine, forming gamma-L-glutamyl-L-cysteine.

Genes annotated directly (2):
- Gclc (glutamate-cysteine ligase, catalytic subunit): part of, IDA PMID:16137247; IBA; IEA; ISO
- Gclm (glutamate cysteine ligase, modifier subunit): part of, IDA PMID:16137247; IBA; IEA; ISO

Identifier: GO:0017109
Synonyms: gamma-glutamylcysteine synthetase complex
Parent terms: is a catalytic complex; part of cytoplasm
